Lipoate_biosynthesis
Mus musculus, PANTHER Pathway, Enrichment Map gene sets

Identifier: P02750
Note: members projected from human orthologs

Genes (1):
Lias
